Immature premyelinating oligodendrocyte, Brain
Mus musculus, CellMarker 2.0

Papers: Characterization of a long noncoding RNA Pcdh17it as a novel marker for immature premyelinating oligodendrocytes. Glia 2019 (PMID 31328332)
Tissue: Brain
Condition: normal

Marker genes (1):
- Pcdh17it: experiment (PMID 31328332)
